Organism: Homo sapiens
Source: Gene Ontology annotations
Aspect: cellular component
Evidence codes: IDA direct assay

Genes annotated directly (2):
- ERN1 (endoplasmic reticulum to nucleus signaling 1): part of, IDA PMID:20103773
- RACK1 (receptor for activated C kinase 1): part of, IDA PMID:20103773

GO term: IRE1-RACK1-PP2A complex
A protein complex consisting of IRE1 (Inositol-requiring enzyme-1), RACK1 (Receptor of activated protein kinase C 1, GNB2L1) and PP2A (protein phosphatase 2A). RACK1 acts as an adaptor to bridge an interaction between IRE1 and PP2A.
Identifier: GO:1990630
Parent terms: is a protein-containing complex
